Organism: Aspergillus nidulans FGSC A4
Source: Gene Ontology annotations
Aspect: biological process
Evidence codes: IBA biological aspect of ancestor

Genes annotated directly (3):
- ANIA_01594 (uncharacterized protein): involved in, IBA
- ANIA_03252 (uncharacterized protein): involved in, IBA
- ANIA_09314 (terpene synthase family protein): involved in, IBA

GO term: diterpenoid biosynthetic process
The chemical reactions and pathways resulting in the formation of diterpenoid compounds, terpenoids with four isoprene units.
Identifier: GO:0016102
Synonyms: diterpenoid anabolism; diterpenoid biosynthesis; diterpenoid formation; diterpenoid synthesis
Parent terms: is a diterpenoid metabolic process; is a terpenoid biosynthetic process
